# MP_ALCOHOL_PREFERENCE

Organism: Mus musculus
Source: MSigDB 2026.2.Mm, Mammalian Phenotype Ontology

predilection to ingest alcohol over other substances

Members (11):
Gpr26 Faah Crhr1 Prkcg Eps8 Trpv1 Gabrb1 Slc29a1 Slc6a1 Unc79 Ccl2

Exact source: MP:0001987
